Organism: Homo sapiens
Source: miEAA, miRPathDB GO Cellular component mature

microRNAs (4):
hsa-miR-3928-3p hsa-miR-877-3p hsa-miR-3915 hsa-miR-769-3p

microRNA set: GAIT complex
